Organism: Homo sapiens
Source: DSigDB
Evidence: ChEMBL activity

Targets (4):
- CDK5 (cyclin dependent kinase 5): AC50 10721.0 nM
- ALDH1A1 (aldehyde dehydrogenase 1 family member A1): Potency 8912.5 nM
- CDK5R1 (cyclin dependent kinase 5 regulatory subunit 1): AC50 10721.0 nM
- HTT (huntingtin): Potency 22387.2 nM

Compound: CID755673
